Organism: Homo sapiens
Source: Enrichr library PheWeb 2019
Set type: genes mapped to variants associated with a trait
Resource: http://pheweb.sph.umich.edu/

Genes (15):
CADM2, CAMK1D, EFNA5, FRMD4A, GRID1, HDAC11, HTRA1, KDM4C, KLK11, MYOCD, NXPH1, RFX3, SEC14L1, SEC23IP, SLC25A21

Gene list: Macular degeneration, dry
